Organism: Homo sapiens
Source: ChEA3 tissue library, liver
Content: genes co-expressed with the factor in samples of this tissue

Co-expressed genes (300):
HERC2P5, HERC2P8, GNRHR2, CFAP54, ZNF587, ZNF814, FTO, C4orf36, CLSTN2, TMEM212, MLPH, ASB3, ACBD7, WNK4, AFF3, PARP15, LMX1B, RP13-213K19.1, CYSLTR1, HNRNPA1P57, SPC25, SCGB2A2, ABCC11, NBPF6, ORC4,
CPB1, CELSR1, PTPRT, RP11-497H16.5, LLNLR-304A6.2, GSG1, NEDD4, FAM27E2, ODF2L, WDPCP, CYP4F23P, SYT1, TTC6, XKR9, RP11-383B24.3, RP11-346M5.1, RP5-996D20.3, NBPF4, HMGN1P36, SLC25A24P2, PBX1, FRMPD3, MUC16, ELAPOR1, BMPR1B,
ST6GALNAC2, RP11-188P8.3, EEF1GP6, RP11-543P15.1, RP11-62L10.1, RP11-153M7.3, TGIF1P1, PATJ, OPHN1, KLHL33, CEP126, BCAS1, ZNF587B, FABP5P14, TBC1D8B, RP11-692E14.1, RP4-730D4.1, FSIP2, SLC15A2, SPDEF, NHSL2, C3orf52, CYP4Z2P, SYCP2, SRARP,
KB-1562D12.2, INPP5J, MTND5P24, ZNF793, RP11-341G2.3, FAM241A, RP11-452D2.2, CAPN13, ATP9B, HTN1, ELOCP33, RP11-281P11.1, SPTBN5, ZNF91, SRGAP3, KCNC4, INSYN2A, IGSF21, RET, MTND5P18, ASTN2, GRAMD4P8, RASSF10, KPNA5, SLC35E3,
SFT2D2, MUC1, RASEF, GYG2P1, KRTAP4-16, ZNF440, TMEM106A, MIPOL1, RP11-586D19.1, TP53I11, ZC3H11D, RP11-216M21.1, TFAP2A, IRX5, CASZ1, ZNF554, HID1, TRPS1, RAB6C, SULT1B1, IZUMO2, NPY1R, PROB1, RP5-1000K24.2, ARHGAP32,
MTND5P30, CACNA1D, SLC2A11, MTND5P19, RP1, PRR36, RP11-402K9.1, POLR2J3, MORC4, LONRF2, RP11-648O15.1, AC012513.4, COL28A1, MBOAT2, BCL2, GLIPR1L2, ANKMY1, FRK, SLC4A8, RP11-307A17.2, SLC9A4, OTUD7B, CCSER1, PDZD2, MTND5P34,
SHISA9, ZNF431, COL9A2, GRAMD4P3, CDKL5, PCDHA4, GABPB2, ARFGEF3, CBFA2T2, ZNF506, SOD1P1, PAICSP7, ZNF8, ADCY2, ARHGAP40, CTD-2046J7.1, RPAP2, TMEM45A, ZNF766, ZNF347, TBC1D9, RPS6KA5, NBPF22P, PEX26, AUTS2,
ZNF445, MYO7A, ZNF556, NANOG, CIAPIN1P, TMEM63C, CCDC117, ITIH6, RP11-124L9.1, MORN3, DDX50P1, KIR3DX1, MAPKAPK5, PKNOX2, CYB5R5, POTEKP, KIF16B, FAXC, ADAM3A, AL049794.1, CELSR2, ZNF101, ABCC12, RP11-19J5.1, TCTN1,
ZSCAN30, ZBTB25, CRYBB2P1, MAPT, REXO1L1P, XRCC2, OR4F13P, RP11-124L9.2, SNX18P13, LRRC57, SYNE2, MYO5C, CCDC122, ANKRD20A11P, IQANK1, ZNF264, ERBB4, CTD-2245F17.3, ZNF382, SIPA1L3, CHMP7, NOPCHAP1, TMEM182, METTL2B, EYS,
ZNF829, ZNF562, AC007563.4, GATA3, PLEKHD1, POTEI, FAM227A, AC009967.3, ZNF891, PIK3R3, ACOT11, STMND1, RAD51D, ZNF329, GK5, RP11-184J23.2, SCAND2P, ARHGAP8, ATP10B, SLC52A1, BCAS4, ARID1A, TRPM4, MGAT4C, TCEANC2,
ZBTB8A, RP11-10O17.1, KMT2D, ZNF43, LDHAL6CP, RNFT2, KLF8, RPS20P22, ZNF321P, RP11-169E6.3, WTIP, SMAD2, H4C12, INTU, AKAP5, ZBTB8B, EPB41L4A, MCF2L2, SPDYE16, RP11-436M15.1, ALDH3B2, ATP1A4, TSPAN10, LINC02898, GRAMD4P1,
RP11-278I4.1, HNRNPA3P11, LA16C-431H6.6, SYT13, CATSPER2, RBM28, CTD-2583A14.11, ZNF716, TMEM268, ZNF383, MRTFB, ZNF586, ZNF665, POU5F1P4, ZNF26, C6orf132, OR4K12P, CRACR2A, MRPS17P1, RP11-434D2.9, WDR31, RSKR, IFT122, TMEM116, RTBDN

Transcription factor: ZNF552 (zinc finger protein 552)
